# MITOMYCIN

Organism: Homo sapiens
Source: Harmonizome dataset DGIdb Drug Targets 2026
Set type: drug
Association: protein-drug associations by data aggregation and curation
Measurement: association by data aggregation

Genes (21):
LGALS2, KRT18, PALB2, FANCC, ABCB4, CGB5, IL1A, TAT, CYP7B1, DHFR, XDH, TYMS, MAPK10, BRCA1, TP53, CYP2C9, CYP2C19, CYP1A2, CYP2D6, CYP3A4, AR

Link: https://dgidb.org/results?searchType=drug&searchTerms=MITOMYCIN
